Organism: Homo sapiens
Source: miEAA, miRPathDB GO Biological process mature

microRNAs (4):
- hsa-miR-221-3p
- hsa-miR-26a-5p
- hsa-miR-615-3p
- hsa-miR-877-3p

microRNA set: maintenance of DNA methylation
